# Muscle weakness (part 2 of 2)

Organism: Homo sapiens
Source: Human Phenotype Ontology gene annotations
Further genes annotated only to more specific terms: 578

Reduced strength of muscles.

Genes with this phenotype in their diseases, continued:
- MT-ND2: Isolated complex I deficiency (ORPHA:2609, very frequent); Mitochondrial DNA-associated Leigh syndrome (ORPHA:255210, frequent)
- MT-ND3: Isolated complex I deficiency (ORPHA:2609, very frequent); Mitochondrial DNA-associated Leigh syndrome (ORPHA:255210, frequent)
- MT-ND4: Mitochondrial DNA-associated Leigh syndrome (ORPHA:255210, frequent); MELAS (ORPHA:550, very frequent)
- MT-ND5: Mitochondrial DNA-associated Leigh syndrome (ORPHA:255210, frequent); MELAS (ORPHA:550, very frequent)
- MT-ND6: Mitochondrial DNA-associated Leigh syndrome (ORPHA:255210, frequent); MELAS (ORPHA:550, very frequent)
- MT-TE: Mitochondrial myopathy with reversible cytochrome C oxidase deficiency (ORPHA:254864, very frequent)
- MT-TF: MERRF syndrome (OMIM:545000); MELAS (ORPHA:550, very frequent)
- MT-TH: MERRF syndrome (OMIM:545000); MELAS (ORPHA:550, very frequent)
- MT-TI: MERRF syndrome (OMIM:545000)
- MT-TK: Mitochondrial DNA-associated Leigh syndrome (ORPHA:255210, frequent); MERRF syndrome (OMIM:545000); Mitochondrial DNA-related cardiomyopathy and hearing loss (ORPHA:1349, very frequent)
- MT-TL1: Mitochondrial DNA-associated Leigh syndrome (ORPHA:255210, frequent); MERRF syndrome (OMIM:545000); Kearns-Sayre syndrome (ORPHA:480, occasional); 1 more
- MT-TP: MERRF syndrome (OMIM:545000)
- MT-TQ: MELAS (ORPHA:550, very frequent)
- MT-TS1: MERRF syndrome (OMIM:545000); MELAS (ORPHA:550, very frequent)
- MT-TS2: MERRF syndrome (OMIM:545000); MELAS (ORPHA:550, very frequent)
- MT-TV: Mitochondrial DNA-associated Leigh syndrome (ORPHA:255210, frequent)
- MT-TW: Mitochondrial DNA-associated Leigh syndrome (ORPHA:255210, frequent); MELAS (ORPHA:550, very frequent)
- MTHFR: homocystinuria due to methylene tetrahydrofolate reductase deficiency (OMIM:236250)
- MTRFR: combined oxidative phosphorylation defect type 7 (OMIM:613559)
- MYH3: Freeman-Sheldon syndrome (OMIM:193700)
- MYH7: myopathy, myosin storage, autosomal recessive (OMIM:255160); myopathy, myosin storage, autosomal dominant (OMIM:608358, 2/4)
- MYMX: Carey-Fineman-Ziter syndrome 2 (OMIM:619941, 2/2)
- MYO9A: myasthenic syndrome, congenital, 24, presynaptic (OMIM:618198)
- MYPN: MYPN-related myopathy (OMIM:617336, 4/4)
- NABP1: Acute promyelocytic leukemia (ORPHA:520, frequent)
- NAGA: Alpha-N-acetylgalactosaminidase deficiency type 1 (ORPHA:79279, very frequent)
- NARS2: combined oxidative phosphorylation defect type 24 (OMIM:616239); DEND syndrome (ORPHA:79134, frequent)
- NBN: Nijmegen breakage syndrome (ORPHA:647, occasional)
- NDC1: neurodevelopmental disorder with achalasia, polyneuropathy, and alacrima (OMIM:621328, 1/2)
- NDNF: Kallmann syndrome (ORPHA:478, occasional)
- NDP: Norrie disease (ORPHA:649, occasional)
- NDUFA1: Isolated complex I deficiency (ORPHA:2609, very frequent)
- NDUFA11: Isolated complex I deficiency (ORPHA:2609, very frequent)
- NDUFA6: Isolated complex I deficiency (ORPHA:2609, very frequent)
- NDUFA9 (NADH:ubiquinone oxidoreductase subunit A9): Isolated complex I deficiency (ORPHA:2609, very frequent)
- NDUFAF1: Isolated complex I deficiency (ORPHA:2609, very frequent)
- NDUFAF2: Isolated complex I deficiency (ORPHA:2609, very frequent)
- NDUFAF3: Isolated complex I deficiency (ORPHA:2609, very frequent)
- NDUFAF4: Isolated complex I deficiency (ORPHA:2609, very frequent)
- NDUFAF5: Isolated complex I deficiency (ORPHA:2609, very frequent)
- NDUFAF6 (NADH:ubiquinone oxidoreductase complex assembly factor 6): mitochondrial complex I deficiency, nuclear type 17 (OMIM:618239, 2/2); Primary Fanconi renotubular syndrome (ORPHA:3337, frequent)
- NDUFAF8 (NADH:ubiquinone oxidoreductase complex assembly factor 8): Isolated complex I deficiency (ORPHA:2609, very frequent)
- NDUFB10: Isolated complex I deficiency (ORPHA:2609, very frequent)
- NDUFB11: Isolated complex I deficiency (ORPHA:2609, very frequent)
- NDUFB3: Isolated complex I deficiency (ORPHA:2609, very frequent)
- NDUFB9: Isolated complex I deficiency (ORPHA:2609, very frequent)
- NDUFS1: Isolated complex I deficiency (ORPHA:2609, very frequent)
- NDUFS2: Isolated complex I deficiency (ORPHA:2609, very frequent)
- NDUFS3: Isolated complex I deficiency (ORPHA:2609, very frequent)
- NDUFS4: Isolated complex I deficiency (ORPHA:2609, very frequent); mitochondrial complex I deficiency, nuclear type 1 (OMIM:252010)
- NDUFS6: Isolated complex I deficiency (ORPHA:2609, very frequent)
- NDUFS7: Isolated complex I deficiency (ORPHA:2609, very frequent)
- NDUFS8: Isolated complex I deficiency (ORPHA:2609, very frequent)
- NDUFV1: Isolated complex I deficiency (ORPHA:2609, very frequent)
- NDUFV2: Isolated complex I deficiency (ORPHA:2609, very frequent)
- NEFH: amyotrophic lateral sclerosis type 1 (OMIM:105400)
- NEU1: sialidosis type 2 (OMIM:256550); Sialidosis type 1 (ORPHA:812, frequent)
- NF1: neurofibromatosis-Noonan syndrome (OMIM:601321)
- NF2 (NF2, moesin-ezrin-radixin like (MERLIN) tumor suppressor): Full schwannomatosis (ORPHA:93921, occasional)
- NFE2L2 (NFE2 like bZIP transcription factor 2): immunodeficiency, developmental delay, and hypohomocysteinemia (OMIM:617744, 2/4)
- NFU1: multiple mitochondrial dysfunctions syndrome 1 (OMIM:605711, 3/4)
- NKX2-1: Athyreosis (ORPHA:95713, very frequent)
- NKX2-5: Athyreosis (ORPHA:95713, very frequent); Thyroid ectopia (ORPHA:95712, very frequent)
- NOP56: spinocerebellar ataxia type 36 (OMIM:614153, 5/14)
- NOTCH2NLC (notch 2 N-terminal like C): neuronal intranuclear inclusion disease (OMIM:603472, 28/56)
- NPM1: Acute promyelocytic leukemia (ORPHA:520, frequent)
- NR3C1: Cushing disease (ORPHA:96253, frequent)
- NRAS: Noonan syndrome (ORPHA:648, very frequent)
- NSUN3: combined oxidative phosphorylation deficiency 48 (OMIM:619012, 2/2)
- NTNG2 (netrin G2): neurodevelopmental disorder with behavioral abnormalities, absent speech, and hypotonia (OMIM:618718, 9/16)
- NUBPL: Isolated complex I deficiency (ORPHA:2609, very frequent)
- NUMA1: Acute promyelocytic leukemia (ORPHA:520, frequent)
- OBSCN (obscurin, cytoskeletal calmodulin and titin-interacting RhoGEF): Genetic recurrent myoglobinuria (ORPHA:99845, very frequent)
- OPTN (optineurin): amyotrophic lateral sclerosis type 12 (OMIM:613435, 8/8)
- ORAI1 (ORAI calcium release-activated calcium modulator 1): myopathy, tubular aggregate, 2 (OMIM:615883, 2/2)
- P4HA2: Giant cell arteritis (ORPHA:397, occasional)
- PAX7: myopathy, congenital, progressive, with scoliosis (OMIM:618578)
- PAX8: Athyreosis (ORPHA:95713, very frequent); Thyroid ectopia (ORPHA:95712, very frequent)
- PCNA: ataxia-telangiectasia-like disorder 2 (OMIM:615919)
- PDCD10: Familial cerebral cavernous malformation (ORPHA:221061, frequent)
- PDE11A: Carney complex (ORPHA:1359, occasional)
- PEX11B: peroxisome biogenesis disorder 14B (OMIM:614920)
- PEX13: peroxisome biogenesis disorder 11B (OMIM:614885, 1/1)
- PEX5: rhizomelic chondrodysplasia punctata type 5 (OMIM:616716, 1/4)
- PEX7: peroxisome biogenesis disorder 9B (OMIM:614879)
- PFKM: Glycogen storage disease due to muscle phosphofructokinase deficiency (ORPHA:371, frequent); glycogen storage disease VII (OMIM:232800)
- PFN1: amyotrophic lateral sclerosis type 18 (OMIM:614808)
- PGAM2: Glycogen storage disease due to phosphoglycerate mutase deficiency (ORPHA:97234, occasional)
- PGAP2: hyperphosphatasia with impaired intellectual development syndrome 3 (OMIM:614207, 2/3)
- PGK1: Glycogen storage disease due to phosphoglycerate kinase 1 deficiency (ORPHA:713, frequent); glycogen storage disease due to phosphoglycerate kinase 1 deficiency (OMIM:300653, 1/1)
- PGM1: PGM1-congenital disorder of glycosylation (OMIM:614921, 2/19)
- PGM2L1 (phosphoglucomutase 2 like 1): neurodevelopmental disorder with hypotonia, dysmorphic facies, and skin abnormalities (OMIM:620191, 2/4)
- PHEX: X-linked hypophosphatemia (ORPHA:89936, occasional)
- PHKA1: glycogen storage disease IXd (OMIM:300559)
- PHKB: glycogen storage disease IXb (OMIM:261750, 3/15)
- PIK3CA: Familial cerebral cavernous malformation (ORPHA:221061, frequent)
- PIK3R5 (phosphoinositide-3-kinase regulatory subunit 5): ataxia with oculomotor apraxia type 3 (OMIM:615217, 3/4)
- PLOD1: Ehlers-Danlos syndrome, kyphoscoliotic type 1 (OMIM:225400, 1/1); Kyphoscoliotic Ehlers-Danlos syndrome due to lysyl hydroxylase 1 deficiency (ORPHA:1900, frequent)
- PLP1 (proteolipid protein 1): Spastic paraplegia type 2 (ORPHA:99015, very frequent)
- PML: Acute promyelocytic leukemia (ORPHA:520, frequent)
- PMM2: PMM2-congenital disorder of glycosylation (OMIM:212065, 20/20)
- PMP22: Hereditary neuropathy with liability to pressure palsies (ORPHA:640, frequent); hereditary neuropathy with liability to pressure palsies (OMIM:162500)
- PMPCA: Autosomal recessive cerebelloparenchymal disorder type 3 (ORPHA:1170, frequent)
- PNPT1: Combined oxidative phosphorylation defect type 13 (ORPHA:319514, frequent)
- POLG: mitochondrial DNA depletion syndrome 4b (OMIM:613662, 2/2); sensory ataxic neuropathy, dysarthria, and ophthalmoparesis (OMIM:607459, 7/7)
- POLR3A: Wiedemann-Rautenstrauch syndrome (OMIM:264090)
- POLRMT: combined oxidative phosphorylation deficiency 55 (OMIM:619743, 1/8)
- POMGNT1: Walker-Warburg syndrome (ORPHA:899, very frequent); muscular dystrophy-dystroglycanopathy (congenital with brain and eye anomalies), type A3 (OMIM:253280)
- POMGNT2: Walker-Warburg syndrome (ORPHA:899, very frequent)
- POMK: Walker-Warburg syndrome (ORPHA:899, very frequent)
- POMT1: Walker-Warburg syndrome (ORPHA:899, very frequent)
- POMT2: Walker-Warburg syndrome (ORPHA:899, very frequent)
- PPOX: Variegate porphyria (ORPHA:79473, frequent)
- PREPL: myasthenic syndrome, congenital, 22 (OMIM:616224)
- PRKAR1A: Adrenocortical carcinoma (ORPHA:1501, frequent); Acute promyelocytic leukemia (ORPHA:520, frequent); Carney complex (ORPHA:1359, occasional)
- PRNP: Inherited Creutzfeldt-Jakob disease (ORPHA:282166, frequent)
- PROK2: Kallmann syndrome (ORPHA:478, occasional)
- PROKR2: Kallmann syndrome (ORPHA:478, occasional)
- PRPH: amyotrophic lateral sclerosis type 1 (OMIM:105400)
- PRPS1: X-linked Charcot-Marie-Tooth disease type 5 (ORPHA:99014, very frequent); Lethal ataxia with deafness and optic atrophy (ORPHA:1187, very frequent)
- PRRT2: Familial or sporadic hemiplegic migraine (ORPHA:569, very frequent)
- PSAP: Metachromatic leukodystrophy, adult form (ORPHA:309271, frequent); Metachromatic leukodystrophy, juvenile form (ORPHA:309263, frequent); Metachromatic leukodystrophy, late infantile form (ORPHA:309256, frequent); 2 more
- PSMB8: proteasome-associated autoinflammatory syndrome 1 (OMIM:256040)
- PTCRA: immunodeficiency 126, susceptibility to (OMIM:620931, 1/1)
- PTEN (phosphatase and tensin homolog): Bannayan-Riley-Ruvalcaba syndrome (ORPHA:109, occasional)
- PTPN11: Noonan syndrome (ORPHA:648, very frequent)
- PTPN22: Giant cell arteritis (ORPHA:397, occasional)
- PUS1: myopathy, lactic acidosis, and sideroblastic anemia 1 (OMIM:600462, 2/2)
- PYGM: Glycogen storage disease due to muscle glycogen phosphorylase deficiency (ORPHA:368, occasional); glycogen storage disease V (OMIM:232600, 49/196)
- PYROXD1: myofibrillar myopathy 8 (OMIM:617258, 9/9)
- RAF1: Noonan syndrome (ORPHA:648, very frequent)
- RARA: Acute promyelocytic leukemia (ORPHA:520, frequent)
- RASA2: Noonan syndrome (ORPHA:648, very frequent)
- RBCK1 (RANBP2-type and C3HC4-type zinc finger containing 1): polyglucosan body myopathy 1 with or without immunodeficiency (OMIM:615895, 2/3)
- RBSN (rabenosyn, RAB effector): congenital myelofibrosis with anemia, neutropenia, developmental delay, and ocular abnormalities (OMIM:620939, 1/1); Kariminejad neurodevelopmental syndrome (OMIM:620937, 3/3)
- RCC1 (regulator of chromosome condensation 1): infection-induced acute-onset axonal neuropathy (OMIM:621333, 24/24)
- RFC4: Morimoto-Ryu-Malicdan neuromuscular syndrome (OMIM:621010, 2/2)
- RIT1: Noonan syndrome (ORPHA:648, very frequent)
- RNASEH1: progressive external ophthalmoplegia with mitochondrial DNA deletions, autosomal recessive 2 (OMIM:616479, 4/4)
- RPS6KA3 (ribosomal protein S6 kinase A3): Coffin-Lowry syndrome (ORPHA:192, occasional)
- RPS6KC1: neurodevelopmental disorder with spasticity, thin corpus callosum, and decreased brain white matter (OMIM:621460, 4/8)
- RRAS: Noonan syndrome (ORPHA:648, very frequent)
- RRAS2: Noonan syndrome (ORPHA:648, very frequent)
- RRM2B (ribonucleotide reductase regulatory TP53 inducible subunit M2B): Kearns-Sayre syndrome (ORPHA:480, occasional)
- RXYLT1: Walker-Warburg syndrome (ORPHA:899, very frequent)
- RYR1: central core myopathy (OMIM:117000, 4/4); Exercise-induced malignant hyperthermia (ORPHA:466650, occasional); Congenital multicore myopathy with external ophthalmoplegia (ORPHA:98905, frequent)
- SACS: Autosomal recessive spastic ataxia of Charlevoix-Saguenay (ORPHA:98, frequent)
- SARS1: neurodevelopmental disorder with microcephaly, ataxia, and seizures (OMIM:617709, 4/4)
- SAT1 (spermidine/spermine N1-acetyltransferase 1): Pediatric systemic lupus erythematosus (ORPHA:93552, occasional)
- SCN11A: hereditary sensory and autonomic neuropathy type 7 (OMIM:615548, 2/2)
- SCN1A: Familial or sporadic hemiplegic migraine (ORPHA:569, very frequent)
- SCN4A: hypokalemic periodic paralysis, type 1 (OMIM:170400); paramyotonia congenita of Von Eulenburg (OMIM:168300, 2/3); Myotonia permanens (ORPHA:99735, occasional)
- SCNN1A: Liddle syndrome (ORPHA:526, frequent)
- SCNN1B: Liddle syndrome (ORPHA:526, frequent)
- SCNN1G: Liddle syndrome (ORPHA:526, frequent)
- SCO2: cardioencephalomyopathy, fatal infantile, due to cytochrome c oxidase deficiency 1 (OMIM:604377, 3/3)
- SDHA: mitochondrial complex II deficiency, nuclear type 1 (OMIM:252011)
- SEMA3A: Kallmann syndrome (ORPHA:478, occasional)
- SEPHS1: Ververi-Brady syndrome 2 (OMIM:621325, 7/8)
- SEPTIN9: amyotrophic neuralgia (OMIM:162100)
- SERPING1: hereditary angioedema with C1Inh deficiency (OMIM:106100, 1/1)
- SFRP4 (secreted frizzled related protein 4): Pyle disease (OMIM:265900); Pyle disease (ORPHA:3005, occasional)
- SIGMAR1: Juvenile amyotrophic lateral sclerosis (ORPHA:300605, very frequent)
- SLC12A3: Gitelman syndrome (ORPHA:358, frequent); Gitelman syndrome (OMIM:263800)
- SLC12A6: Charcot-Marie-Tooth disease, axonal, IIa 2II (OMIM:620068, 1/1)
- SLC22A5: Systemic primary carnitine deficiency (ORPHA:158, very frequent); systemic primary carnitine deficiency disease (OMIM:212140, 11/15)
- SLC25A1: myasthenic syndrome, congenital, 23, presynaptic (OMIM:618197)
- SLC25A19 (solute carrier family 25 member 19): progressive demyelinating neuropathy with bilateral striatal necrosis (OMIM:613710)
- SLC25A20 (solute carrier family 25 member 20): Carnitine-acylcarnitine translocase deficiency (ORPHA:159, very frequent); carnitine-acylcarnitine translocase deficiency (OMIM:212138)
- SLC25A24 (solute carrier family 25 member 24): Fontaine progeroid syndrome (OMIM:612289)
- SLC25A26: combined oxidative phosphorylation deficiency 28 (OMIM:616794)
- SLC25A4: mitochondrial DNA depletion syndrome 12B (cardiomyopathic type), autosomal recessive (OMIM:615418, 1/2)
- SLC25A46: Pontocerebellar hypoplasia type 1 (ORPHA:2254, very frequent); neuropathy, hereditary motor and sensory, type 6B (OMIM:616505)
- SLC26A4: Athyreosis (ORPHA:95713, very frequent)
- SLC33A1: hereditary spastic paraplegia 42 (OMIM:612539)
- SLC34A1: Primary Fanconi renotubular syndrome (ORPHA:3337, frequent)
- SLC34A3: hereditary hypophosphatemic rickets with hypercalciuria (OMIM:241530)
- SLC4A1: Hereditary spherocytosis (ORPHA:822, frequent); autosomal dominant distal renal tubular acidosis (OMIM:179800)
- SLC52A3: Brown-Vialetto-van Laere syndrome 1 (OMIM:211530, 3/9)
- SLC5A7: congenital myasthenic syndrome 20 (OMIM:617143, 3/5)
- SLC7A7: lysinuric protein intolerance (OMIM:222700)
- SLC9A7: intellectual developmental disorder, X-linked 108 (OMIM:301024, 1/5)
- SMARCAL1: Schimke immuno-osseous dysplasia (ORPHA:1830, occasional)
- SMARCB1 (SWI/SNF related BAF chromatin remodeling complex subunit B1): Full schwannomatosis (ORPHA:93921, occasional); Atypical teratoid rhabdoid tumor (ORPHA:99966, frequent)
- SMN1 (survival of motor neuron 1, telomeric): spinal muscular atrophy, type II (OMIM:253550)
- SMPD1: Niemann-Pick disease type A (OMIM:257200)
- SOD1: amyotrophic lateral sclerosis type 1 (OMIM:105400)
- SORD: Juvenile amyotrophic lateral sclerosis (ORPHA:300605, very frequent)
- SOS1: Noonan syndrome (ORPHA:648, very frequent)
- SOS2: Noonan syndrome (ORPHA:648, very frequent)
- SOX10: Kallmann syndrome (ORPHA:478, occasional)
- SPARC: osteogenesis imperfecta type 17 (OMIM:616507, 1/2)
- SPEG: myopathy, centronuclear, 5 (OMIM:615959, 3/3)
- SPG11: Juvenile amyotrophic lateral sclerosis (ORPHA:300605, very frequent)
- SPG7: hereditary spastic paraplegia 7 (OMIM:607259, 19/42)
- SPP1: Pediatric systemic lupus erythematosus (ORPHA:93552, occasional)
- SPR: Dopa-responsive dystonia due to sepiapterin reductase deficiency (ORPHA:70594, frequent)
- SPRED2: Noonan syndrome (ORPHA:648, very frequent)
- SPRY4: Kallmann syndrome (ORPHA:478, occasional)
- SPTA1: Hereditary spherocytosis (ORPHA:822, frequent)
- SPTB: Hereditary spherocytosis (ORPHA:822, frequent)
- SPTLC1: Hereditary sensory and autonomic neuropathy type 1 (ORPHA:36386, very frequent); Juvenile amyotrophic lateral sclerosis (ORPHA:300605, very frequent)
- SPTLC2: Hereditary sensory and autonomic neuropathy type 1 (ORPHA:36386, very frequent); Juvenile amyotrophic lateral sclerosis (ORPHA:300605, very frequent)
- SQSTM1: frontotemporal dementia and/or amyotrophic lateral sclerosis 3 (OMIM:616437)
- STAC3: Native American myopathy (ORPHA:168572, very frequent); Bailey-Bloch congenital myopathy (OMIM:255995, 1/1)
- STAT1: autoimmune enteropathy and endocrinopathy - susceptibility to chronic infections syndrome (OMIM:614162, 1/5)
- STAT3: Acute promyelocytic leukemia (ORPHA:520, frequent)
- STAT4: Pediatric systemic lupus erythematosus (ORPHA:93552, occasional)
- STAT5B: Acute promyelocytic leukemia (ORPHA:520, frequent)
- SVIL: myofibrillar myopathy 10 (OMIM:619040, 2/4)
- SYNE1: Juvenile amyotrophic lateral sclerosis (ORPHA:300605, very frequent)
- TACR3: Kallmann syndrome (ORPHA:478, occasional)
- TAFAZZIN: Barth syndrome (ORPHA:111, frequent)
- TANGO2: recurrent metabolic encephalomyopathic crises-rhabdomyolysis-cardiac arrhythmia-intellectual disability syndrome (OMIM:616878)
- TARDBP: Juvenile amyotrophic lateral sclerosis (ORPHA:300605, very frequent); amyotrophic lateral sclerosis type 10 (OMIM:612069)
- TBCD: Early-onset progressive diffuse brain atrophy-microcephaly-muscle weakness-optic atrophy syndrome (ORPHA:496641, very frequent); early-onset progressive diffuse brain atrophy-microcephaly-muscle weakness-optic atrophy syndrome (OMIM:617193, 7/7)
- TBK1: frontotemporal dementia and/or amyotrophic lateral sclerosis 4 (OMIM:616439)
- TBL1XR1: Acute promyelocytic leukemia (ORPHA:520, frequent)
- TCN2: transcobalamin II deficiency (OMIM:275350)
- TEFM: combined oxidative phosphorylation deficiency 58 (OMIM:620451, 2/5)
- TERT: Adrenocortical carcinoma (ORPHA:1501, frequent)
- TFG: hereditary spastic paraplegia 57 (OMIM:615658, 2/2)
- TGFB1: Camurati-Engelmann disease (OMIM:131300, 40/96); Camurati-Engelmann disease (ORPHA:1328, frequent)
- TGFB2: Camurati-Engelmann disease 2 (OMIM:606631)
- TIMM50: 3-methylglutaconic aciduria type 9 (OMIM:617698); 3-methylglutaconic aciduria type 9 (ORPHA:505216, very frequent)
- TIMMDC1: Isolated complex I deficiency (ORPHA:2609, very frequent)
- TMEM126B (transmembrane protein 126B): Isolated complex I deficiency (ORPHA:2609, very frequent); mitochondrial complex I deficiency, nuclear type 29 (OMIM:618250)
- TMEM165: TMEM165-congenital disorder of glycosylation (OMIM:614727)
- TNFRSF11B: juvenile Paget disease (OMIM:239000)
- TNNC2: congenital myopathy 15 (OMIM:620161, 4/4)
- TNXB: Classical-like Ehlers-Danlos syndrome type 1 (ORPHA:230839, frequent)
- TOE1: pontocerebellar hypoplasia type 7 (OMIM:614969, 3/3)
- TOR1AIP1: autosomal recessive limb-girdle muscular dystrophy type 2Y (OMIM:617072, 2/2)
- TP53 (tumor protein p53): Adrenocortical carcinoma (ORPHA:1501, frequent); Cushing disease (ORPHA:96253, frequent)
- TPI1: triosephosphate isomerase deficiency (OMIM:615512)
- TRAPPC6B (trafficking protein particle complex subunit 6B): neurodevelopmental disorder with microcephaly, epilepsy, and brain atrophy (OMIM:617862, 6/6)
- TRIM2: Charcot-Marie-Tooth disease type 2R (OMIM:615490, 1/1)
- TRIP4: spinal muscular atrophy with congenital bone fractures 1 (OMIM:616866, 4/4)
- TRMT1: intellectual developmental disorder, autosomal recessive 68 (OMIM:618302, 1/4)
- TRMT2B: Juvenile amyotrophic lateral sclerosis (ORPHA:300605, very frequent)
- TRMT5: combined oxidative phosphorylation defect type 26 (OMIM:616539, 2/2)
- TRMU: Mitochondrial myopathy with reversible cytochrome C oxidase deficiency (ORPHA:254864, very frequent)
- TRPM7: amyotrophic lateral sclerosis-parkinsonism-dementia complex (OMIM:105500)
- TRU-TCA1-1: thyroid hormone metabolism, abnormal, 3 (OMIM:620198, 1/1)
- TSFM: fatal mitochondrial disease due to combined oxidative phosphorylation defect type 3 (OMIM:610505)
- TSHR (thyroid stimulating hormone receptor): Athyreosis (ORPHA:95713, very frequent)
- TTC19: mitochondrial complex III deficiency nuclear type 2 (OMIM:615157)
- TTPA: Ataxia with vitamin E deficiency (ORPHA:96, very frequent)
- TTR: amyloidosis, hereditary systemic 1 (OMIM:105210)
- TWNK: mitochondrial DNA depletion syndrome 7 (hepatocerebral type) (OMIM:271245); sensory ataxic neuropathy, dysarthria, and ophthalmoparesis (OMIM:607459, 7/7)
- UBQLN2: Juvenile amyotrophic lateral sclerosis (ORPHA:300605, very frequent)
- UQCC3: mitochondrial complex III deficiency nuclear type 9 (OMIM:616111, 1/1)
- UQCRFS1: mitochondrial complex III deficiency, nuclear type 10 (OMIM:618775, 2/2)
- USP48: Cushing disease (ORPHA:96253, frequent)
- USP8: Cushing disease (ORPHA:96253, frequent)
- VARS2: combined oxidative phosphorylation defect type 20 (OMIM:615917, 1/1)
- VCP: frontotemporal dementia and/or amyotrophic lateral sclerosis 6 (OMIM:613954, 9/9)
- VRK1: Pontocerebellar hypoplasia type 1 (ORPHA:2254, very frequent); pontocerebellar hypoplasia type 1A (OMIM:607596)
- WARS2: WARS2-related combined oxidative phosphorylation defect (ORPHA:572798, frequent); neurodevelopmental disorder, mitochondrial, with abnormal movements and lactic acidosis, with or without seizures (OMIM:617710, 2/2)
- WDR11 (WD repeat domain 11): Kallmann syndrome (ORPHA:478, occasional)
- WDR83OS: neurodevelopmental disorder with variable familial hypercholanemia (OMIM:621016, 4/10)
- XK: XK-related neurodegenerative disease (OMIM:300842, 13/20)
- XYLT2 (xylosyltransferase 2): spondylo-ocular syndrome (OMIM:605822, 1/2)
- YARS2 (tyrosyl-tRNA synthetase 2): myopathy, lactic acidosis, and sideroblastic anemia 2 (OMIM:613561, 2/3)
- ZBTB16: Acute promyelocytic leukemia (ORPHA:520, frequent)
- ZC4H2: Wieacker-Wolff syndrome (OMIM:314580)
- ZFYVE26: Kjellin syndrome (ORPHA:100996, frequent)
- ZNRF3: Adrenocortical carcinoma (ORPHA:1501, frequent)

Genes in whose patients this phenotype was looked for and not seen (13):
- NAGLU (N-acetyl-alpha-glucosaminidase): Charcot-Marie-Tooth disease axonal type 2V (OMIM:616491, 0/21)
- CD40LG (CD40 ligand): hyper-IgM syndrome type 1 (OMIM:308230, 0/1)
- CACHD1 (cache domain containing 1): Davis-Wells syndrome (OMIM:621566, 0/4)
- PACSIN3 (protein kinase C and casein kinase substrate in neurons 3): congenital myopathy 27 (OMIM:621343, 0/2)
- SCO2 : myopia 6 (OMIM:608908, 0/6)
- ATP2A1 (ATPase sarcoplasmic/endoplasmic reticulum Ca2+ transporting 1): Brody myopathy (OMIM:601003, 0/5)
- SCN4A : potassium-aggravated myotonia (OMIM:608390, 0/2)
- LMNA : familial partial lipodystrophy, Dunnigan type (OMIM:151660, 0/4)
- PTPMT1 (protein tyrosine phosphatase mitochondrial 1): neurodevelopmental disorder with ataxia and brain abnormalities (OMIM:621199, 0/1)
- CPT1A (carnitine palmitoyltransferase 1A): carnitine palmitoyl transferase 1A deficiency (OMIM:255120, 0/1)
- KLHL24 (kelch like family member 24): cardiomyopathy, familial hypertrophic, 29, with polyglucosan bodies (OMIM:620236, 0/8)
- EMD : dilated cardiomyopathy 3C (OMIM:301163, 0/8)
- CLCN1 : myotonia congenita, autosomal dominant (OMIM:160800, 0/9)

Identifier: HP:0001324
Synonyms: Muscular weakness
Parent terms: is a Abnormal muscle physiology
Child terms with annotated genes: Neck muscle weakness (91); Bulbar palsy (36); Poor head control (251); Distal muscle weakness (245); Progressive muscle weakness (92); Generalized muscle weakness (122); Limb-girdle muscle weakness (85); Axial muscle weakness (54); Fatigable weakness (111); Limb muscle weakness (364); Proximal muscle weakness (276); Scapuloperoneal weakness (4); Weakness of muscles of respiration (120); Intercostal muscle weakness (11); Abdominal wall muscle weakness (17); Diaphragmatic weakness (18); Muscle flaccidity (14); Facial palsy (185); Weakness of orbicularis oculi muscle (2); Cold paresis (1); Ankle weakness (6)
